Set: negative regulation of transcription by RNA polymerase II
Species: Danio rerio
Database: FishEnrichr library Phenotype GeneRIF Predicted zscore
Set type: genes predicted for the term from their co-expression with genes already linked to it

Genes (118):
akap12b alcamb apela arf1 arf5 asb11 bmp2b bmp4 bms1 ccnd1 cdc25b cdkn1ca cdx1a cdx4 cers2b crabp2b ctcf cyp26a1 dbt ddx27 ddx39ab dhx16 dkc1 dlc dld
dpy30 dvl2 efnb2b elavl1a esco2 etv4 etv5b eve1 ezh2 fbl fgf24 fgf8a foxa3 foxi1 fzd7a fzd7b gar1 gata2a gata6 gbx1 gpc4 gsc hcfc1a hdac1 her1
her7 her8a hes3 hes6 hspb1 id1 irx7 ism1 kri1 leo1 lft1 meox1 metap2b msgn1 myf5 ncaph nipblb nog1 nom1 nop10 noto nrarpa nucleolin nxt2 olig4
otx2a pbx4 pes1 pnn pou5f3 psenen rac1a rarab rbmx ripply1 ror2 ruvbl1 ruvbl2 ryk sae1 sall4 sec13 selenoh sfrp1a slc43a1a smarca4a smo snai1a snu13b snw1
sox11a sox3 sp1 ssrp1a stm tbx16 tbxta tdgf1 tp53 ube2ia vangl2 vox vrtn wnt11 wnt5b yap1 ybx1 znf703
